Compound: GDC-0310
Species: Homo sapiens
Database: Probes & Drugs

Targets (9):
- SCN5A (sodium voltage-gated channel alpha subunit 5): biochemical pActivity 7.32; cellular pActivity 6.04
- SCN4A (sodium voltage-gated channel alpha subunit 4): cellular pActivity 8.47
- SCN1A (sodium voltage-gated channel alpha subunit 1): cellular pActivity 6.7
- SCN1B (sodium voltage-gated channel beta subunit 1): cellular pActivity 6.7
- SCN2A (sodium voltage-gated channel alpha subunit 2): cellular pActivity 7.42
- SCN2B (sodium voltage-gated channel beta subunit 2): cellular pActivity 6.7
- SCN8A (sodium voltage-gated channel alpha subunit 8): cellular pActivity 6.7
- SCN9A (sodium voltage-gated channel alpha subunit 9): biochemical pActivity 8.24; cellular pActivity 8.24
- SCN7A (sodium voltage-gated channel alpha subunit 7): cellular pActivity 8.74
